cysteine-type carboxypeptidase activity
Macaca mulatta, Gene Ontology annotations

Catalysis of the hydrolysis of a single C-terminal amino acid residue from a polypeptide chain by a mechanism in which the sulfhydryl group of a cysteine residue at the active center acts as a nucleophile.

Identifier: GO:0016807
Parent terms: is a carboxypeptidase activity; is a cysteine-type exopeptidase activity
Aspect: molecular function
Evidence codes: IBA biological aspect of ancestor; IEA electronic annotation

Genes annotated directly (3):
- CTSZ (cathepsin Z): enables, IEA
- MINDY1 (MINDY lysine 48 deubiquitinase 1): enables, IBA; IEA
- MINDY2 (MINDY lysine 48 deubiquitinase 2): enables, IBA; IEA
